Disease: Juvenile myelomonocytic leukemia
Species: Homo sapiens
Database: Orphanet rare diseases and associated genes
Description: A rare myelodysplastic/myeloproliferative neoplasm characterized by a proliferation primarily of granulocytic and monocytic lineages with infiltration of the liver and spleen, among other organs. Blasts and promonocytes account for less than 20% of white blood cells in peripheral blood and bone marrow. Erythroid and megakaryocytic abnormalities are often present. BCR-ABL1 fusion is absent, while somatic mutations in genes of the RAS pathway or monosomy 7 may be found. The condition may also occur in the context of neurofibromatosis type 1 or Noonan syndrome-like disorder. Children of less than three years are predominantly affected, with a clear male preponderance. Most patients present with constitutional symptoms, signs of infection, and hepatosplenomegaly.
Identifier: ORPHA:86834
Parent terms: is a Myelodysplastic/myeloproliferative disease; is a Pediatric myeloid cancer

Associated genes (6):
- CBL (Cbl proto-oncogene): major susceptibility factor, (not yet assessed) PMID:23832011
- KRAS (KRas proto-oncogene, GTPase): disease-causing somatic mutation(s), PMID:20139388 PMID:23832011
- NF1 (neurofibromin 1): disease-causing somatic mutation(s), PMID:19571318 PMID:20139388 PMID:23832011
- NRAS (NRAS proto-oncogene, GTPase): disease-causing somatic mutation(s), PMID:20139388 PMID:22753870 PMID:23832011
- PTPN11 (protein tyrosine phosphatase non-receptor type 11): disease-causing somatic mutation(s), PMID:19571318 PMID:21930766 PMID:20139388
- RRAS (RAS related): candidate gene tested, (not yet assessed) PMID:24705357
